Gene set: GOBP_UDP_N_ACETYLGLUCOSAMINE_METABOLIC_PROCESS
Species: Mus musculus
Database: MSigDB 2026.2.Mm, GO biological process
Description: UDP-N-acetylglucosamine metabolic process
Exact source: GO:0006047

Members (12):
- Gnpda2 (glucosamine-6-phosphate deaminase 2)
- B4galnt2 (beta-1,4-N-acetyl-galactosaminyl transferase 2)
- Gnpnat1 (glucosamine-phosphate N-acetyltransferase 1)
- Pgm3 (phosphoglucomutase 3)
- Nagk (N-acetylglucosamine kinase)
- Gfpt1 (glutamine fructose-6-phosphate transaminase 1)
- Uap1 (UDP-N-acetylglucosamine pyrophosphorylase 1)
- Gne (glucosamine (UDP-N-acetyl)-2-epimerase/N-acetylmannosamine kinase)
- Amdhd2 (amidohydrolase domain containing 2)
- Gnpda1 (glucosamine-6-phosphate deaminase 1)
- Uap1l1 (UDP-N-acetylglucosamine pyrophosphorylase 1 like 1)
- Gfpt2 (glutamine fructose-6-phosphate transaminase 2)
